# Ion Channel and Phorbal Esters Signaling Pathway

Organism: Homo sapiens
Source: SMPDB, Enrichment Map gene sets

Genes (5):
P2RY2, PLCG1, PRKCA, PRKCB, PTK2B

Identifier: SMP0090032
